microRNA set: RNF114
Species: Homo sapiens
Database: miEAA, NPInter mature

microRNAs (17):
- hsa-miR-1184
- hsa-miR-140-3p
- hsa-miR-1469
- hsa-miR-146a-3p
- hsa-miR-148a-3p
- hsa-miR-149-3p
- hsa-miR-15a-3p
- hsa-miR-191-3p
- hsa-miR-1915-3p
- hsa-miR-31-3p
- hsa-miR-3131
- hsa-miR-4310
- hsa-miR-489-3p
- hsa-miR-497-3p
- hsa-miR-548d-3p
- hsa-miR-593-3p
- hsa-miR-888-3p
